# normal nucleus positioning

Organism: Schizosaccharomyces pombe
Source: PomBase single-locus phenotype annotations

A cellular process phenotype observed in the vegetative growth phase of the life cycle in which nucleus localization is normal.

Genes whose perturbation gives this phenotype (3):
- cdc25 (protein tyrosine phosphatase Cdc25): cdc25-dD (unknown, Not assayed or wild type, microscopy) PMID:31553675
- igo1 (serine/threonine protein phosphatase inhibitor Igo1): igo1delta (deletion, microscopy) PMID:31553675
- pom1 (DYRK family cell polarity protein kinase Pom1): pom1-1 (unknown, Not assayed or wild type, microscopy) PMID:9573052; pom1delta (deletion, microscopy) PMID:9573052

Identifier: FYPO:0001389
Synonyms: normal nuclear localization; normal nuclear position; normal nucleus localisation; normal nucleus localization; normal nucleus localization during vegetative growth
Parent terms: is a normal organelle localization
